L-lysine catabolic process
Canis lupus familiaris, Gene Ontology annotations

The chemical reactions and pathways resulting in the breakdown of L-lysine.

Identifier: GO:0019477
Synonyms: L-lysine breakdown; L-lysine catabolism; L-lysine degradation
Parent terms: is a amino acid catabolic process; is a proteinogenic amino acid catabolic process
Aspect: biological process
Evidence codes: IBA biological aspect of ancestor; IEA electronic annotation

Genes annotated directly (2):
- PIPOX (pipecolic acid and sarcosine oxidase): involved in, IBA; IEA
- AASS (aminoadipate-semialdehyde synthase): involved in, IBA; IEA

Genes annotated directly: involved in, IEA (4):
- AADAT (aminoadipate aminotransferase)
- CRYM (crystallin mu)
- DHTKD1 (dehydrogenase E1 and transketolase domain containing 1)
- DLD (dihydrolipoamide dehydrogenase)
